Organism: Canis lupus familiaris
Source: Gene Ontology annotations
Aspect: molecular function
Evidence codes: IBA biological aspect of ancestor; IEA electronic annotation; ISS sequence or structural similarity

Genes annotated directly (8):
- CDNF: enables, IBA
- CSF3: enables, IBA
- FGF1: enables, IEA; IBA; ISS
- IL12A (interleukin 12A): contributes to, IEA | enables, IEA
- IL12B (interleukin 12B): contributes to, IEA
- MANF: enables, IBA
- PDGFB: enables, IEA; ISS
- VEGFA: enables, IEA; ISS; IBA

Genes annotated directly: enables, IEA; IBA (27):
- FGF17
- LOC491316 (midkine)
- FGF23
- VEGFC
- A0A8I3NHF3
- NRTN (neurturin)
- GDNF
- FGF20
- FGF9
- FGF19
- FGF5
- NTF4 (neurotrophin 4)
- PSPN (persephin)
- VEGFB
- FGF10
- IGF2
- FGF21
- FGF8
- FGF3
- LOC119864770 (neurturin)
- PGF
- FGF4
- FGF22
- A0A8I3MHR2
- FGF16
- VEGFD
- FGF6

Genes annotated directly: enables, IEA (71):
- A0A8I3NIL3
- A0A8I3S1A4
- AGT (angiotensinogen)
- AMH (anti-Mullerian hormone)
- ANGPTL3 (angiopoietin like 3)
- AREG (amphiregulin)
- BMP10 (bone morphogenetic protein 10)
- BMP15 (bone morphogenetic protein 15)
- BMP2 (bone morphogenetic protein 2)
- BMP3 (bone morphogenetic protein 3)
- BMP4 (bone morphogenetic protein 4)
- BMP5 (bone morphogenetic protein 5)
- BMP6 (bone morphogenetic protein 6)
- BMP7 (bone morphogenetic protein 7)
- BTC (betacellulin)
- CLEC11A (C-type lectin domain containing 11A)
- COLEC10 (collectin subfamily member 10)
- CSF1
- CSF2
- EPGN (epithelial mitogen)
- FGF11
- FGF12
- FGF13
- FGF14
- FGF18
- FGF7
- GDF1
- GDF10
- GDF11
- GDF15
- GDF2
- GDF3
- GDF5
- GDF6
- GDF7
- GDF9
- GMFB
- GMFG
- IGF1
- IL11 (interleukin 11)
- IL2 (interleukin 2)
- IL3 (interleukin 3)
- IL4 (interleukin 4)
- IL5 (interleukin 5)
- IL6 (interleukin 6)
- IL7 (interleukin 7)
- INHA (inhibin subunit alpha)
- INHBA (inhibin subunit beta A)
- INHBB (inhibin subunit beta B)
- INHBC (inhibin subunit beta C)
- INHBE (inhibin subunit beta E)
- JAG2 (jagged canonical Notch ligand 2)
- LEFTY1
- LOC119868927 (pulmonary surfactant-associated protein A-like)
- LOC119874537 (bone morphogenetic protein 8B)
- LOC490387
- MDK (midkine)
- MSTN (myostatin)
- NODAL
- OSM (oncostatin M)
- PDGFA
- PDGFC
- PDGFD
- PTN (pleiotrophin)
- RABEP1 (rabaptin, RAB GTPase binding effector protein 1)
- RABEP2 (rabaptin, RAB GTPase binding effector protein 2)
- TGFA
- TGFB1
- TGFB2
- TGFB3
- ZFP91 (ZFP91 zinc finger protein, atypical E3 ubiquitin ligase)

Genes annotated directly: enables, IBA; IEA (12):
- NTF3 (neurotrophin 3)
- LIF (LIF interleukin 6 family cytokine)
- HBEGF
- AMBN (ameloblastin)
- BDNF
- NENF
- OSGIN2
- GH1
- EREG (epiregulin)
- EGF
- NGF
- OSGIN1

GO term: growth factor activity
The function that stimulates a cell to grow or proliferate. Most growth factors have other actions besides the induction of cell growth or proliferation.
Identifier: GO:0008083
Parent terms: is a receptor ligand activity
